Gene set: GCT
Species: Homo sapiens
Database: Harmonizome dataset CCLE Cell Line Gene CNV Profiles
Description: A Giant Cell Tumor (GCT) cell line derived from a human fibrous histiocytoma lung metastasis (Experimental Factor Ontology, EFO_0002182)
Set type: cell line
Association: gene-cell line associations by copy number variation of gene across cell lines
Measurement: copy number variation by microarray

High copy number (437):
SASH1, GABBR2, POC1B, SMAD5-AS1, LOC340074, IL9, SLC25A48, CATSPER3, PITX1, MACROH2A1, MIR4461, TXNDC15, C5orf24, PCBD2, CAMLG, DDX46, SEC24A, LOC389332, CXCL14, NEUROG1, TIFAB, DCANP1, LINC02900, MINAR2, P4HA2,
IL3, CSF2, MIR1289-2, ACSL6, FSTL4, VTRNA2-1, TGFBI, LECT2, MIR874, SMAD5, MYOT, NPY6RP, HNRNPA0, KLHL3, SPOCK1, UBE2B, JADE2, MIR4460, FNIP1, ADAMTS19, RAPGEF6, CDKL3, MIR3936HG, PDLIM4, MIR3936,
SLC22A4, HSPA4, IL4, CCNI2, IL13, SEPTIN8, AFF4, KIF3A, LEAP2, SHROOM1, UQCRQ, SOWAHA, GDF9, XTBD1, MIR3661, SKP1, VDAC1, C5orf15, HINT1, LYRM7, PPP2CA, TRPC7, FBXL21P, CDC42SE2, REEP2,
WNT8A, FAM53C, GFRA3, CDC25C, FAM13B, PKD2L2, ZCCHC10, CHSY3, SAR1B, PPP1R2, SLC22A5, KCNN2, MIR4633, ISOC1, IL5, RAD50, TCF7, SNORA74A, SNHG4, CDC23, KIF20A, EGR1, BRD8, ETF1, SNORD63,
HSPA9, CARINH, SLC27A6, IRF1, CCDC112, PGGT1B, TMED7, TMED7-TICAM2, TICAM2, FEM1C, NME5, LRRTM2, IK, WDR55, CD14, DND1, NDUFA2, MIR3655, TMCO6, HARS2, HARS1, ZMAT2, VTRNA1-3, VTRNA1-2, VTRNA1-1,
UBE2D2, PAIP2, MATR3, SNCAIP-AS3, DTWD2, PHAX, HSD17B4, SPMIP10, CXXC5, FAM170A, PRRC1, CTXN3, PPIC, PRDM6, LOC100505841, SNCAIP, ECSCR, SNX24, STING1, SIL1, MEGF10, TNFAIP8, ZNF474, SRFBP1, PRR16,
FTMT, CTNNA1, FBN2, PCDHB2, PCDHB3, PCDHB1, IGIP, APBB3, SLC35A4, DNAJC18, PROB1, SPATA24, MZB1, SLC23A1, GRAMD2B, PCDHB13, PCDHB12, PCDHB11, EIF4EBP3, SRA1, ALDH7A1, MARCHF3, C5orf63, LMNB1, PCDHB14,
PCDHB15, PCDHB19P, PCDHB18P, CEP120, SNX2, DMXL1, CSNK1G3, PCDHB7, PCDHB4, PCDHB5, PCDHB16, PCDHB8, LOX, VCX3A, ARL14EPL, YIPF5, PCDHA12, PCDHAC1, PCDHA13, PCDHAC2, PURA, SEMA6A, ANKHD1-EIF4EBP3, ANKHD1, ATG12,
CDO1, SLC12A2, SLC25A2, TAF7, PCDHGB8P, PCDHGC3, PCDHGC4, PCDHGC5, PCDHGA5, PCDHGA4, PCDHGB7, PCDHGA10, PCDHGB4, PCDHGB5, PCDHGB6, PCDHGB3, PCDHGB1, PCDHGB2, PCDHGA7, PCDHGA2, PCDHGA6, PCDHGA1, PCDHGA11, PCDHGA3, PCDHGA8,
PCDHGA9, PCDHGA12, SLC12A2-DT, SLC4A9, PSD2, PCDHB17P, PCDHB6, PCDHB9, PCDHB10, LOC729080, PCDH12, GNPDA1, RNF14, LVRN, SPINK1, SPINK9, HMHB1, DELE1, ZNF608, ARHGAP26-AS1, LOC100505658, CYSTM1, PFDN1, RELL2, FCHSD1,
HDAC3, ARAP3, DIAPH1, RBM22, SYNPO, DCTN4, HBEGF, NDST1, CD74, PCDH1, SCGB3A2, C5orf46, NRG2, SPRY4, SPINK14, SPINK6, SPINK7, ARHGAP26, NDFIP1, LINC00992, MIR5197, NR3C1, SPINK13, TCOF1, RPS14,
JAKMIP2, STK32A, FBXO38, KIF4B, AP3S1, DPYSL3, SLC36A1, SLC36A2, JAKMIP2-AS1, FAT2, ZNF300, HAND1, SAP30L, SLC36A3, MIR3141, PPP1R2B, SGCD, CDX1, SLC6A7, MYOZ3, ARSI, CAMK2A, IL17B, GRPEL2, PCYOX1L,
SPINK5, HTR4, MRPL22, PPP2R2B-IT1, LARP1, CNOT8, TIMD4, MFAP3, FAM114A2, SAP30L-AS1, GPX3, ZNF300P1, GM2A, CCDC69, GEMIN5, PCDHA11, HAVCR1, HAVCR2, ANXA6, KCTD16, LSM11, THG1L, SOX30, PDGFRB, ADRB2,
CSF1R, NMUR2, HMGXB3, TIGD6, SLC26A2, NIPAL4, SPARC, ARHGEF37, AFAP1L1, LOC100506990, SMIM3, PPARGC1B, G3BP1, FAXDC2, GLRA1, TNIP1, GARIN3, MED7, ITK, CYFIP2, FNDC9, SH3TC2, CARMN, TRIM36, MIR145,
MIR143, CSNK1A1, ABLIM3, C5orf52, CLINT1, POU4F3, GPR151, ADAM19, ATOX1, MIR548F3, GRXCR2, GALNT10, GABRA6, GRIA1, GABRB2, PRELID2, PLAC8L1, PPP2R2B, TCERG1, SH3RF2, NUDCD2, CCNG1, ADRA1B, CCNJL, FABP6,
TTC1, PWWP2A, LOC285629, PDE6A, C1QTNF2, LOC285627, IL12B, UBLCP1, LARS1, MIR3142, PTTG1, ZBED8, SLU7, MIR146A, RBM27, GABRG2, HMMR, MAT2B, RNF145, IRGM, KDM3B, LOC285626, COMMD10, ATP10B, GABRA1,
EBF1, MIR585, LINC01366, C5orf58, MIR378E, FOXI1, MIR3912, LCP2, NPM1, GABRP, SPDL1, KCNMB1, EFCAB9, TLX3, UBTD2, SH3PXD2B, FGF18, MIR218-2, RPL26L1, LOC100268168, ERGIC1, SNORA74B, ATP6V0E1, CREBRF, BNIP1,
STC2, NKX2-5, RANBP17, LOC285593, RARS1, FBLL1, MIR103A1, MIR103B1, PANK3, WWC1, DUSP1, NEURL1B

Low copy number (35):
CNTNAP5, OPA3, OTOAP1, ZNF132, SCAP, DLEU7, KLK2, WASHC2A, TAF1B, FRAS1, SH3BP4, H3C13, FCGR1A, WRN, LRRC37A4P, STEAP1B, H2BC20P, LINC00907, TRG-AS1, KAZN, AMY2A, BAGE, GABRB3, OR52N1, OR52N5,
OXR1, MIR4273, GSTM2, PRPF3, BOLA1, H2AC21, H2AC20, SV2A, H2BC21, CIART
